# DG(16:1n7/0:0/20:3n6)

Organism: Homo sapiens
Source: Harmonizome dataset HMDB Metabolites of Enzymes
Set type: metabolite
Association: protein-metabolite associations by manual literature curation
Measurement: association by literature curation

Genes (108):
- PRKCB (protein kinase C beta)
- TRPC7 (transient receptor potential cation channel subfamily C member 7)
- DAGLA (diacylglycerol lipase alpha)
- PLCB2 (phospholipase C beta 2)
- PNLIPRP2 (pancreatic lipase related protein 2 (gene/pseudogene))
- CEL (carboxyl ester lipase)
- CDS1 (CDP-diacylglycerol synthase 1)
- PGS1 (phosphatidylglycerophosphate synthase 1)
- RASGRP2 (RAS guanyl releasing protein 2)
- LPL (lipoprotein lipase)
- UNC13A (unc-13 homolog A)
- DGKI (diacylglycerol kinase iota)
- PRKD3 (protein kinase D3)
- AKAP13 (A-kinase anchoring protein 13)
- PNLIPRP3 (pancreatic lipase related protein 3)
- DGKB (diacylglycerol kinase beta)
- PRKCH (protein kinase C eta)
- PNPLA2 (patatin like domain 2, triacylglycerol lipase)
- PRKCG (protein kinase C gamma)
- SGMS1 (sphingomyelin synthase 1)
- TNS2 (tensin 2)
- CHPT1 (choline phosphotransferase 1)
- PLPP2 (phospholipid phosphatase 2)
- PRKCQ (protein kinase C theta)
- PLCH1 (phospholipase C eta 1)
- PLPP1 (phospholipid phosphatase 1)
- UNC13C (unc-13 homolog C)
- CDC42BPB (CDC42 binding protein kinase beta)
- DGKQ (diacylglycerol kinase theta)
- PLCB4 (phospholipase C beta 4)
- DGAT1 (diacylglycerol O-acyltransferase 1)
- VAV2 (vav guanine nucleotide exchange factor 2)
- ARHGEF2 (Rho/Rac guanine nucleotide exchange factor 2)
- DEF8 (differentially expressed in FDCP 8 homolog)
- PRKCE (protein kinase C epsilon)
- BRAF (B-Raf proto-oncogene, serine/threonine kinase)
- LIPC (lipase C, hepatic type)
- PNLIPRP1 (pancreatic lipase related protein 1)
- PNLIP (pancreatic lipase)
- PNPLA4 (patatin like domain 4, phospholipase and triacylglycerol lipase)
- PLEKHM3 (pleckstrin homology domain containing M3)
- CDS2 (CDP-diacylglycerol synthase 2)
- SGMS2 (sphingomyelin synthase 2)
- MOGAT1 (monoacylglycerol O-acyltransferase 1)
- KSR1 (kinase suppressor of ras 1)
- DGAT2 (diacylglycerol O-acyltransferase 2)
- SLC27A1 (solute carrier family 27 member 1)
- PNPLA3 (patatin like domain 3, 1-acylglycerol-3-phosphate O-acyltransferase)
- PLCG2 (phospholipase C gamma 2)
- PRKCD (protein kinase C delta)
- CDC42BPG (CDC42 binding protein kinase gamma)
- LIPF (lipase F, gastric type)
- ROCK2 (Rho associated coiled-coil containing protein kinase 2)
- ROCK1 (Rho associated coiled-coil containing protein kinase 1)
- ARHGAP29 (Rho GTPase activating protein 29)
- PRKCA (protein kinase C alpha)
- VAV3 (vav guanine nucleotide exchange factor 3)
- PLCB1 (phospholipase C beta 1)
- LIPG (lipase G, endothelial type)
- DGKA (diacylglycerol kinase alpha)
- AGK (acylglycerol kinase)
- DGKE (diacylglycerol kinase epsilon)
- PRKD2 (protein kinase D2)
- PLCH2 (phospholipase C eta 2)
- RASGRP4 (RAS guanyl releasing protein 4)
- DGKG (diacylglycerol kinase gamma)
- RASGRP1 (RAS guanyl releasing protein 1)
- STAC3 (SH3 and cysteine rich domain 3)
- MOGAT3 (monoacylglycerol O-acyltransferase 3)
- TRPC6 (transient receptor potential cation channel subfamily C member 6)
- CIT (citron rho-interacting serine/threonine kinase)
- UNC13B (unc-13 homolog B)
- ARHGAP45 (Rho GTPase activating protein 45)
- PLCD1 (phospholipase C delta 1)
- MOGAT2 (monoacylglycerol O-acyltransferase 2)
- RAPGEF2 (Rap guanine nucleotide exchange factor 2)
- KSR2 (kinase suppressor of ras 2)
- AWAT2 (acyl-CoA wax alcohol acyltransferase 2)
- ARAF (A-Raf proto-oncogene, serine/threonine kinase)
- AWAT1 (acyl-CoA wax alcohol acyltransferase 1)
- GMIP (GEM interacting protein)
- PLCD4 (phospholipase C delta 4)
- CDIPT (CDP-diacylglycerol--inositol 3-phosphatidyltransferase)
- DGAT2L6 (diacylglycerol O-acyltransferase 2 like 6)
- PLEKHM1 (pleckstrin homology and RUN domain containing M1)
- LIPE (lipase E, hormone sensitive type)
- CDC42BPA (CDC42 binding protein kinase alpha)
- PRKCZ (protein kinase C zeta)
- PLCG1 (phospholipase C gamma 1)
- PLCD3 (phospholipase C delta 3)
- RASSF1 (Ras association domain family member 1)
- PITPNM1 (phosphatidylinositol transfer protein membrane associated 1)
- PCYT1A (phosphate cytidylyltransferase 1A, choline)
- PLCZ1 (phospholipase C zeta 1)
- PRKCI (protein kinase C iota)
- MYO9B (myosin IXB)
- DGKK (diacylglycerol kinase kappa)
- DGKH (diacylglycerol kinase eta)
- PLCE1 (phospholipase C epsilon 1)
- PLPP3 (phospholipid phosphatase 3)
- RAF1 (Raf-1 proto-oncogene, serine/threonine kinase)
- PLCB3 (phospholipase C beta 3)
- PRKD1 (protein kinase D1)
- GAL3ST1 (galactose-3-O-sulfotransferase 1)
- DAGLB (diacylglycerol lipase beta)
- ARHGEF28 (Rho guanine nucleotide exchange factor 28)
- TRPC3 (transient receptor potential cation channel subfamily C member 3)
- DGKD (diacylglycerol kinase delta)

Link: http://www.hmdb.ca/metabolites/HMDB56166
